Set: Ganglioside GT2 (d18:0/22:1(13Z))
Species: Homo sapiens
Database: Harmonizome dataset HMDB Metabolites of Enzymes
Link: http://www.hmdb.ca/metabolites/HMDB12030
Set type: metabolite
Association: protein-metabolite associations by manual literature curation
Measurement: association by literature curation

Genes (39):
- PIGX (phosphatidylinositol glycan anchor biosynthesis class X)
- PIGA (phosphatidylinositol glycan anchor biosynthesis class A)
- GPAA1 (glycosylphosphatidylinositol anchor attachment 1)
- LBP (lipopolysaccharide binding protein)
- CD1C (CD1c molecule)
- NPC2 (NPC intracellular cholesterol transporter 2)
- GM2A (ganglioside GM2 activator)
- PIGK (phosphatidylinositol glycan anchor biosynthesis class K)
- PIGU (phosphatidylinositol glycan anchor biosynthesis class U)
- PIGY (phosphatidylinositol glycan anchor biosynthesis class Y)
- PIGP (phosphatidylinositol glycan anchor biosynthesis class P)
- PIGL (phosphatidylinositol glycan anchor biosynthesis class L)
- PIGG (phosphatidylinositol glycan anchor biosynthesis class G (EMM blood group))
- PIGT (phosphatidylinositol glycan anchor biosynthesis class T)
- PIGM (phosphatidylinositol glycan anchor biosynthesis class M)
- CD1D (CD1d molecule)
- GBGT1 (globoside alpha-1,3-N-acetylgalactosaminyltransferase 1 (FORS blood group))
- PIGF (phosphatidylinositol glycan anchor biosynthesis class F)
- GLTPD2 (glycolipid transfer protein domain containing 2)
- GBA2 (glucosylceramidase beta 2)
- PIGW (phosphatidylinositol glycan anchor biosynthesis class W)
- B3GNT5 (UDP-GlcNAc:betaGal beta-1,3-N-acetylglucosaminyltransferase 5)
- PIGH (phosphatidylinositol glycan anchor biosynthesis class H)
- GLTP (glycolipid transfer protein)
- PLEKHA8 (pleckstrin homology domain containing A8)
- CPTP (ceramide-1-phosphate transfer protein)
- PIGQ (phosphatidylinositol glycan anchor biosynthesis class Q)
- PIGV (phosphatidylinositol glycan anchor biosynthesis class V)
- B3GALT5 (beta-1,3-galactosyltransferase 5)
- PIGO (phosphatidylinositol glycan anchor biosynthesis class O)
- PLEKHA8P1 (pleckstrin homology domain containing A8 pseudogene 1)
- PIGS (phosphatidylinositol glycan anchor biosynthesis class S)
- PIGN (phosphatidylinositol glycan anchor biosynthesis class N)
- PIGB (phosphatidylinositol glycan anchor biosynthesis class B)
- CD1B (CD1b molecule)
- PIGZ (phosphatidylinositol glycan anchor biosynthesis class Z (Gwada blood group))
- CD1E (CD1e molecule)
- PIGC (phosphatidylinositol glycan anchor biosynthesis class C)
- CD1A (CD1a molecule)
